# IRF4 (interferon regulatory factor 4)

Organism: Homo sapiens
Source: ChIP-Atlas target genes
Method: ChIP-seq peaks within 5 kb of the transcription start site, averaged over public experiments; at most 1,000 genes are listed

Genes ranked by mean peak score (1000):
VOPP1, SBNO1, SBF2, SPATC1L, MTRNR2L1, FOXO3, LYL1, NUF2, SSBP1, TSHR, MTRNR2L2, MSH3, DHFR, PFKFB3, ADGRG5, IL16, AFF3, ADAP1, GPR137, TMEM109, NPIPB9, CTLA4, FRG2C, CNPY3, MMACHC,
CCDC163, NPIPB6, MTRNR2L8, BAD, RNF213, PLEKHA1, SOS1, TMEM229B, RXFP4, HIBADH, OR51E2, MMP26, FRG2, GPR18, CARM1, TOR1AIP2, TOR1AIP1, YJU2B, NCF2, TRAF3IP3, SLC39A10, HNRNPA2B1, CBX3, PKNOX1, ARHGEF3,
EPC2, PDCD1LG2, SYNE3, IPCEF1, SCAMP2, CCDC126, MACC1, SP2, KHDRBS2, TMEM116, ERP29, FLAD1, RALGDS, WDR97, MAF1, ENTPD1, SAMD3, DUX4, ITGB7, EIF4E, SESN1, NLK, IDH2, GPN1, CCDC121,
FILIP1L, TTYH2, PTK2, GRN, ASAP1, MAP2K5, NUDT3, CCR5, RHOF, IL6R, TMEM160, KSR1, SERPINB9, SMARCAL1, SYTL3, AK2, ST7, MGAT5, STRBP, CYP4F11, SCAMP1, TMEM243, DUSP5, EIF4G2, SEPTIN7,
DYNLT1, DDX60, NPIPB8, LSP1, PRDM1, NT5C1A, DGAT2, EGR2, TTC39C, SLC37A2, FBH1, AIM2, USP30, STAT2, APOF, SMG6, PRPF19, SYNE1, RABGAP1L, IRAG2, MRTFA, TM9SF3, RUNX3, CD226, NPIPB11,
CD28, MPEG1, TBC1D1, ATG9A, ANKZF1, ANKRD16, ZEB1, ERCC1, XCR1, ITGAE, SDCBP2, CPPED1, DNAJC5B, KMT2C, CD86, DCAKD, FCGR3A, PTPN2, ATF3, MAP3K1, NMT1, TMEM62, CLDN1, RNF149, NME7,
BLZF1, HMCES, ARSB, GRHL3, SRF, ALDH18A1, DTHD1, BIRC2, TBC1D30, HNRNPA0, CCL3, SEC31A, SLC4A4, EHF, DENND4B, SPIB, TG, TBC1D4, ASXL1, RGS3, RFFL, MKX, RAD23A, ITGB1, DDX17,
ESR1, THAP9, MX2, FBXO17, DICER1, RUNX1, GBA1, SLC36A1, EPN1, NIBAN3, BANK1, TP73, RAB38, SAA2-SAA4, SAA2, CCNY, HSCB, CHEK2, PPCDC, PPP1R15A, FUT7, CEP68, HHLA2, TACSTD2, RHEX,
INTS12, GSTCD, CLN5, LIME1, DNTTIP2, RAB5B, ATAD2B, TCF4, C1orf54, APH1A, BCO2, ZSWIM3, ACOT8, HSP90B1, LFNG, ZNF687, TAGAP, MEF2A, NPAT, ATM, CD59, GNAI1, TFG, ZFYVE26, RAD51B,
APBB1, GRK2, E2F7, AP3M2, S1PR1, SMARCA4, TLE3, CUEDC1, UBALD2, MDM2, RGPD6, VIM, LRCH4, FBXO24, NPIPB5, PTAFR, SH2B3, LZTFL1, TOX, KDM4B, GPR15, MAPKAPK2, SFT2D3, THAP12, GVQW3,
ITGAL, POU2F2, IL2RA, CCDC102A, RABGGTA, CIITA, FAM107B, MRPL44, BHLHE40, RFX1, UPK3BL2, PRDM10, MSMO1, SMC5, CDKAL1, NFKBIZ, BCAR3, SLC35H1, PKM, NOTCH2NLC, FIGNL1, CAPN15, CYBC1, CSTF2T, PHF23,
GABARAP, NUMB, FCGR3B, MAP1LC3B2, CD47, CD209, FOXO1, ERLIN2, SPDYE1, COL23A1, THBS4, BCL2L11, HMGB1, KLRD1, DRC2, RPS7, GPX4, TTLL4, TMEM212, SHISAL2A, SLC17A1, DOP1A, IRF5, SLC1A4, ATAD2,
ZNF564, PARP10, CYP2R1, SKA1, FILIP1, GPR68, IKZF3, IL19, PYCR3, LRRFIP2, WWTR1, CTSZ, PRDX1, XPO7, LIN52, ALDH6A1, SPATA25, HMGCS1, KLHL29, LSM14A, TMEM156, NPIPB12, ZSWIM1, SMIM14, JAZF1,
CP, IL21R, SLC2A5, TMEM140, ARL1, MEF2D, DUOXA1, ID1, NUBP1, IL10, GALK2, COPS2, ODC1, GSG1, VPS72, USF1, PDCD1, AKR1B15, RIPOR2, GSK3B, NPIPB3, HSDL2, CDC50A, RB1, CLDN14,
LCE3D, CD200R1, NOTCH2NLA, PPP1R1B, PAFAH2, ELMO1, LNPEP, NEK6, KMT2E, ARID3B, HIVEP1, NME1-NME2, NME1, ST3GAL5, EML2, CCAR2, GPR132, UPF2, RBPJ, SPDYE2B, SPDYE2, ZBTB32, XPO5, POLH, ZPBP2,
CASP7, FOXP1, LY9, ZNF296, GEMIN7, PDE7A, RPL37, MED23, MEF2C, CCR7, TNFSF14, ACTR1B, DDX4, ZNF516, MAP3K14, SETDB1, STAT3, CD38, CEP72, CYTH2, GRINA, HERC1, ELF1, SLC43A3, CCND2,
BRD3, FHIP2A, ETV5, SPRED2, PPM1M, NPIPB13, UPK3BL1, C8orf58, HERC6, PTCH1, TUBG2, UGT8, SCGB1D2, PLD4, NCKAP1, PHF11, AUH, PHF19, HILPDA, NPIPB4, ALDOC, GOLPH3, ZSWIM4, MAD1L1, IL23R,
TULP3, MACROD2, ZNF717, CTNNAL1, GNA15, WDTC1, GFRA4, CYB5R4, PLEKHG2, HERC3, SP100, RBM27, NUDT1, MRM2, ANKHD1-EIF4EBP3, ANKHD1, MBNL1, TIMM9, KIAA0586, PARP15, KLHL18, KIF9, CFLAR, ALOX5AP, MSRB1,
IRF9, PYURF, PIGY, ELK3, KCTD5, DISC1, ADGRE5, CD37, PARP9, DTX3L, DENND4A, NSUN6, ARL5B, TSEN15, DAGLA, CD300A, BLK, NADK, SCAMP4, DCAF10, ADAT3, GRAMD2B, ENSA, RBBP5, DHRS9,
ASB2, ATP1A1, TOMM70, KIAA1217, FRA10AC1, ZNFX1, SLC20A2, CNOT6, TACO1, SCGB1D4, CLEC7A, TJP1, CMPK2, RPP30, SPATA4, CALCOCO2, C17orf75, CFAP91, BCL2A1, CA13, DGLUCY, MAPK1, STBD1, GNS, BRWD1,
AKNA, LRRC43, EIF4A1, LINS1, KRR1, KIF3B, FCER2, ITM2B, SLC39A13, SYT12, GOLGA6L7, NEK2, TBC1D22A, STX18, BCL10, NBN, ADAM17, ATP2C1, SNX9, PREX1, GABPB2, RARA, HLA-DMB, SLC25A19, SAMSN1,
PLCB1, NEGR1, IL12RB1, CASP1, FNIP1, MGST3, DNAH1, SP110, NET1, SOS2, E2F2, SUPT7L, SLC4A1AP, GTF3C3, TXLNB, SERHL2, BLVRB, FNDC3B, MANBAL, SLC25A25, NAIF1, ELOF1, TUBB6, LIMS1, CDV3,
TEX46, OGG1, LPIN1, NAMPT, NDUFS7, BEND6, RIGI, ESYT1, IL34, CYP26A1, CD36, BIRC6, PSD4, PVRIG, TMEM65, TCAF2, RGPD1, COA1, RNASE6, ZBTB20, F12, ITPKC, COQ8B, AKIRIN2, ADAR,
C12orf42, COX16, KRTAP4-2, JAML, LTA, STX16, SEPTIN9, HHAT, PLSCR1, TNIP3, EFHB, PRKD2, PNOC, SLC31A1, FKBP15, PMS1, ORMDL1, BCAT1, JCHAIN, PACC1, IL1R1, DNM1L, EVI5, ZMYM5, SF3A3,
PGA3, ITGB3BP, EFCAB7, RCAN1, DSTYK, SF3A1, CCDC157, RFX5, POLDIP3, ACTR3, COPS7B, ZNF791, ZNF490, CCL4L2, C2CD5, DTL, SCNM1, LYSMD1, KLHDC7B, MTF2, TIPARP, GTF3A, ZMYM2, XPO6, ECE1,
COX7A2, TRMT112, PRDX5, ABCA3, EMP1, LYSMD2, ZSWIM6, WIPI2, ZSCAN9, FLACC1, ZFAND6, EIF3E, APOL2, SUGCT, RTP4, NDUFS3, MPLKIP, KBTBD4, SPTLC3, PDE4B, PTP4A1, SPOP, RNF34, SYNCRIP, SUCLG2,
CYP4V2, MTG1, INTS7, WWOX, TCF3, ELMO2, DPY19L4, ADCK2, PDE11A, MREG, CLINT1, TPM4, NOTCH2NLB, TNPO3, AMT, PDE12, KCNQ5, KMT2A, ERAP1, MARK2, TBL3, KHSRP, RTTN, CFAP54, UBE2I,
STX11, JMJD1C, JMY, TEX12, ISG20, SNTB1, FUS, NWD2, KCTD9, CDCA2, NCOA3, DNAJC18, ARHGAP45, ISG15, PRPSAP2, MCUB, NR3C1, DCLRE1C, TRPV2, NDFIP1, CRYM, ZNF518A, PRKRIP1, ZNF335, IFNA2,
NEDD9, PPP1R9B, KIFAP3, CARD19, BPHL, CDC42, STAT6, TJP2, DDX42, CCDC47, AKAP3, ALLC, ADCY7, KAT6B, TBL1XR1, FCHO1, TICAM2, HPSE2, ZNF165, BTBD2, DDR2, PTEN, KLLN, PDE6D, NPAS4,
GABPB1, APOBEC3B, CD1D, AP1G1, RGPD2, ZNF219, ANAPC1, NCF4, TRIM25, MPDU1, LOC100996842, ENTPD8, KAT6A, WNT2B, DNM2, AP3S2, SYCP2L, MITD1, ERO1B, PPP1R12B, MRPL1, HECTD1, GALNT1, RAB44, GCNT2,
MIDEAS, RNASE10, TRIP4, SNRPE, SMIM30, WHR1, DXO, KMT2D, UTP3, LEPROT, LEPR, NOS1AP, MAP2K1, ZHX2, MITF, MCOLN2, HMOX1, RAB24, PRELID1, POLR3B, LRP12, MAP3K7CL, PTPRC, HSD11B1, HMGA1,
MEIG1, EXO1, PPFIBP2, MS4A1, WDR74, CD274, TTF2, DERL1, TBC1D19, UBQLN1, TLR4, RIN1, FNIP2, FAM90A1, BIRC3, PIH1D2, NKAPD1, LOC645177, LINC02909, ATXN1L, AP4E1, RIC1, TBC1D32, DCAF8, TREX1,
RAB18, SP140, DST, CIC, TMEM100, LIMS4, LIMS3, FCRLB, FLNA, FAM89B, OXR1, PDE4D, BLOC1S5, HKDC1, TENT4B, CREM, SESTD1, RANBP9, TOM1L2, FMN1, DRC3, SPRR4, LAMP3, SSH1, PMFBP1,
C1orf162, LMNA, FGL2, CD83, TMEM168, LONP1, CATSPERD, CPM, MARCHF4, CCNI, SLC15A4, MARCHF7, FRG2B, RPAP3, DEK, CXXC5, SRFBP1, SCAND1, SUB1, LYZL6, GBP6, WASF2, SGCA, RBM17, ANXA4,
UBE2J1, SELPLG, ANXA1, PACSIN1, MT2A, CD68, FRMD5, AAK1, H4C13, H3C11, EIF4ENIF1, CEP97, NOTCH2, PKIG, MTMR14, FBXO31, NHLRC2, DCLRE1A, COLQ, SPTBN4, ZNF592, PSMB8, NFKBIA, FASLG, TMEM242,
NFYC, THAP1, UBE3D, PLEC, ACKR5, PTH2R, EFCAB12, RAB35, RBM28, MTX3, RAD54L2, ZFYVE9, LTA4H, SELENOH, DIO1, GTPBP6, IVNS1ABP, ACSL1, NUDCD2, HMMR, ZNG1E, ASPHD2, SNAI3, R3HCC1L, DOCK10,
EHBP1L1, WDR36, SLC1A3, DDX23, TTLL6, MRPS18C, HELQ, H4C15, H4C14, STRADA, OR2T1, GSAP, NUB1, SLC16A7, EPHA7, SPG21, ATR, LPO, RBSN, ARHGAP25, TTC22, FHIP1A, PUS10, PEX13, DEF8,
LILRB1, CIROZ, H3C13, H2BC18, IPO4, IFIT5, CCDC77, NPPB, YTHDF2, RPGRIP1L, FTO, UEVLD, SARNP, ORMDL2, LDAH, CRLF2, HK3, EVI5L, NDUFC2-KCTD14, NDUFC2, GPR25, SMG7, PIK3CA, RPL7, RDH10,
MLH1, EPM2AIP1, SLC25A45, RAB4B, MIA, SCAPER, DMAC1, SERF2, HAX1, IFT54, LIG3, STOML2, ADNP, PMF1-BGLAP, PMF1, PEX5L, ABHD2, OPA1, DISP1, CLTC, COA6, NCOA7, DCTN1, CDK12, YIF1B,
LMO2, KCNK6, COMMD2, GALNT3, COPS4, CLDND1, ZNF790, RPL6, FCRL4, UBE2V1, SMARCC1, MIA2, DMAP1, CLCC1, NABP1, DAPP1, RBL1, THG1L, MLX, COASY, NINJ2, CEP43, ZBTB45, TUBA8, TMIGD3
